ZNF165 (Homo sapiens): relations recorded in curated interaction databases

ZNF165 interacts with AHCYL1 (IntAct/BioGRID) [PMID 25416956, 32296183]; CARD10 (IntAct/BioGRID) [PMID 32296183]; CCDC125 (IntAct/BioGRID) [PMID 32296183]; CCDC85B (IntAct/BioGRID/HPRD) [PMID 16189514]; CEP70 (IntAct/BioGRID) [PMID 32296183]; CYSRT1 (IntAct) [PMID 32296183]; DMWD (IntAct) [PMID 32814053]; DVL2 (IntAct/BioGRID/HPRD) [PMID 16189514, 31515488]; DVL3 (IntAct/BioGRID) [PMID 32296183]; ELOA2 (IntAct/BioGRID/HPRD) [PMID 16189514]; EMD (IntAct/BioGRID) [PMID 25416956, 25910212]; EMG1 (HPRD) [PMID 16189514]; EWSR1 (IntAct/BioGRID/HPRD) [PMID 16189514]; FAM124A (IntAct/BioGRID/HPRD) [PMID 16189514, 25416956]; GOLGA6L9 (IntAct/BioGRID) [PMID 32296183]; GPATCH2L (IntAct/BioGRID) [PMID 25416956]; HOMEZ (BioGRID) [PMID 32296183]; IL16 (IntAct/BioGRID) [PMID 32296183]; KAT7 (IntAct/BioGRID/HPRD) [PMID 16189514, 31515488]; KRT40 (IntAct/BioGRID) [PMID 25416956]; KRTAP10-3 (BioGRID) [PMID 25416956]; KRTAP10-7 (IntAct/BioGRID) [PMID 25416956]; KRTAP10-8 (IntAct/BioGRID) [PMID 32296183]; KRTAP10-9 (IntAct/BioGRID) [PMID 32296183]; KRTAP2-3 (BioGRID) [PMID 32296183].
ZNF165 interacts with KRTAP2-4 (IntAct/BioGRID) [PMID 32296183]; KRTAP4-12 (IntAct/BioGRID/HPRD) [PMID 16189514]; MAB21L3 (IntAct/BioGRID) [PMID 32296183]; MID2 (IntAct/BioGRID) [PMID 25416956, 31515488, 32296183]; NTAQ1 (IntAct/BioGRID) [PMID 32296183]; PDLIM7 (IntAct/BioGRID) [PMID 16189514, 31515488]; PICK1 (IntAct/BioGRID) [PMID 32296183]; PLEKHF2 (IntAct/BioGRID) [PMID 32296183]; PPL (IntAct/BioGRID) [PMID 32296183]; RNPS1 (IntAct/BioGRID) [PMID 32296183]; SCAND1 (IntAct/BioGRID/HPRD) [PMID 16189514, 32296183]; SPRED1 (IntAct) [PMID 32814053]; SUV39H1 (IntAct/BioGRID) [PMID 23455924]; TRIM41 (IntAct/BioGRID) [PMID 32296183]; YJU2B (IntAct/BioGRID/HPRD) [PMID 16189514, 31515488, 32296183]; ZKSCAN8 (BioGRID) [PMID 10567577]; ZNF24 (IntAct/BioGRID) [PMID 10567577, 32296183]; ZNF250 (IntAct/BioGRID/HPRD) [PMID 16189514, 32296183]; ZNF263 (IntAct/BioGRID) [PMID 32296183]; ZNF417 (IntAct/BioGRID) [PMID 32296183]; ZNF446 (IntAct/BioGRID/HPRD) [PMID 16189514, 21516116, 25416956, 31515488, 32296183]; ZNF572 (IntAct/BioGRID) [PMID 32296183]; ZNF668 (IntAct/BioGRID) [PMID 32296183]; ZNF774 (IntAct/BioGRID) [PMID 32296183]; ZNF837 (IntAct/BioGRID) [PMID 32296183].